Organism: Mus musculus
Source: Gene Ontology annotations
Aspect: cellular component
Evidence codes: IBA biological aspect of ancestor

Genes annotated directly (2):
- Rag1 (recombination activating 1): part of, IBA
- Rag2 (recombination activating gene 2): part of, IBA

GO term: DNA recombinase complex
A protein-DNA complex consisting of a higher-order oligomer of strand exchange proteins (recombinases) on single-stranded DNA.
Identifier: GO:0097519
Parent terms: is a protein-DNA complex
